Organism: Drosophila melanogaster
Source: Gene Ontology annotations
Aspect: biological process
Evidence codes: IBA biological aspect of ancestor; IDA direct assay; IEA electronic annotation; IMP mutant phenotype; ISS sequence or structural similarity

Genes annotated directly (28):
- ben (bendless): involved in, IDA PMID:17205079; IMP PMID:24162658
- Bruce (BIR repeat containing ubiquitin-conjugating enzyme): involved in, IMP PMID:21886178
- CG3356 (uncharacterized protein): involved in, IEA; ISS; IBA
- CG5087 (uncharacterized protein): involved in, IEA; ISS; IBA
- Cul1 (Cullin 1): involved in, IEA
- Cul3 (Cullin 3): involved in, IDA PMID:28743001; IEA
- Cul4 (Cullin 4): involved in, IDA (part of proteasome-mediated ubiquitin-dependent protein catabolic process) PMID:31857346
- DCAF12 (DDB1 and CUL4 associated factor 12): involved in, IDA (part of proteasome-mediated ubiquitin-dependent protein catabolic process) PMID:31857346
- Diap1 (Death-associated inhibitor of apoptosis 1): involved in, IDA (has input Traf4) PMID:12198495; IDA PMID:17205079
- eff (effete): involved in, IDA PMID:17205079; IMP PMID:23940367; IBA
- Fbxl4 (F box and leucine-rich-repeat gene 4): involved in, IDA (has input Rdl) PMID:29174887
- gcl (germ cell-less): involved in, IDA PMID:28743001
- Herc4 (HECT and RLD domain containing E3 ubiquitin ligase 4): involved in, IDA PMID:26508789
- hyd (hyperplastic discs): involved in, IBA; ISS PMID:20109150
- Iru (Iruka): involved in, IMP PMID:30503771; IEA
- mib1 (mind bomb 1): involved in, IDA PMID:22162135
- msl-2 (male-specific lethal 2): involved in, IDA PMID:28510597
- neur (neuralized): involved in, IDA PMID:22162135
- pall (pallbearer): involved in, IMP PMID:25533207; IBA
- park (parkin): involved in, IDA PMID:17456438; IMP PMID:32047033
- Pli (Pellino): involved in, IEA; IBA
- slmb (supernumerary limbs): involved in, IDA PMID:21628596; IMP PMID:24778256; IDA PMID:25522691
- STUB1 (STIP1 homology and U-box containing protein 1): involved in, IBA; ISS PMID:10330192
- Topors (Topoisomerase I-interacting protein): involved in, IDA PMID:14871887; IBA
- Uba1 (Ubiquitin activating enzyme 1): involved in, IMP PMID:24292889
- Ubc4 (Ubiquitin conjugating enzyme 4): involved in, IBA; ISS PMID:11862484
- Ube3a (Ubiquitin protein ligase E3A): involved in, IMP PMID:24292889; IEA; IBA
- Uev1A (Ubiquitin-conjugating enzyme variant 1A): involved in, IDA PMID:17205079

Genes annotated directly: involved in, IBA (15):
CG14739, CG2218, CG2574, CG2924, CG4502, CG5823, CG7220, CG8188, ctrip, morgue, tn, Ubc10, Ubc6, Ufd4, vih

Genes annotated directly: involved in, ISS; IBA (17):
Ubc84D, roq, CG10761, CG17991, CG40045, CG7376, CG10862, Ubc87F, Ubc2, UbcE2H, CG9855, Ubc7, CG7656, CG4080, CG5440, CG17030, CG16781

Genes annotated directly: involved in, ISS (14):
- CG7747 (uncharacterized protein)
- CG11777 (uncharacterized protein)
- elgi (early girl)
- CG14646 (uncharacterized protein)
- Pex12 (Peroxin 12)
- CG14322 (uncharacterized protein)
- ari-2 (ariadne 2)
- Pex2 (Peroxin 2)
- Pex10 (Peroxin 10)
- Traf6 (TNF-receptor-associated factor 6)
- LUBEL (Linear Ubiquitin E3 ligase)
- mib2 (mind bomb 2)
- CG9014 (uncharacterized protein)
- CG13442 (uncharacterized protein)

Genes annotated directly: involved in, IEA; ISS (4):
CG12477, CG5334, CG5347, Mkrn1

Further genes annotated to more specific terms (13):
CG14435, Diap2, rdx, Hecw, CG3473, Skp2, APC4, Prp19, Ubr3, shtd, ida, mr, CG33981

GO term: protein polyubiquitination
Addition of multiple ubiquitin groups to a protein, forming a ubiquitin chain.
Identifier: GO:0000209
Synonyms: protein polyubiquitinylation; protein polyubiquitylation
Parent terms: is a protein ubiquitination
Child terms with annotated genes: protein K63-linked ubiquitination (9); protein K48-linked ubiquitination (11); protein K11-linked ubiquitination (7); protein linear polyubiquitination (3); protein branched polyubiquitination (1)
